Transcription factor: ZFP37 (ZFP37 zinc finger protein)
Species: Homo sapiens
Database: ChEA3 tissue library, lymphatic
Content: genes co-expressed with the factor in samples of this tissue

Co-expressed genes (300):
PFN4, ZNF833P, HFM1, RP5-874C20.8, RP11-730G20.2, TH, INMT-MINDY4, AMPD1, PABPN1L, RP11-497J7.2, S100A6, RP11-146E13.5, FRMPD4, RASGEF1C, DEFB124, ARPC4-TTLL3, RP11-296A16.1, MYL2, EPO, GLYATL2, MKX, FGF16, AC007192.4, TMEM59, ASIP,
EFHB, IGHV5-51, WASHC3, RP11-578F21.6, PGC, SPMIP6, MCF2, PCYT1B, SLN, LA16C-60H5.7, EBF3, IGLV8-61, PTPRN, KCNQ4, TRAV16, RNF130, SYN1, AQP11, TDRD3, MAP1LC3C, CTD-2369P2.10, RPS16, FKBP7, CFAP46, TM9SF3,
AIMP1, S100A9, LRRC23, CD81, PPP1R3F, IRX6, FAIM2, METTL9, ADGRB3, TMEM255A, VASP, C7, KCNK2, DNAAF11, FUBP3, MFGE8, UNC45B, RPL28, ZNF34, GFAP, TRDN, TMIGD3, OSMR, PMF1-BGLAP, CAST,
CNGB1, UBE2M, TRIM63, CHURC1-FNTB, NEK11, KLHL30, MAP7D1, ZNF239, EIF1, RARRES2, PTPRA, XPNPEP2, TNNT2, LXN, MTIF3, TEX264, TSLIG2, LRRC24, TNNI1, RNF25, PRPH, ATP5MF-PTCD1, NHEJ1, TDRD7, C3,
PRMT1, COPS2, LGALS12, IFT27, ZNF572, SLC4A1AP, ZSCAN20, RAB2A, INTS8, NAE1, LYG1, HS3ST2, C11orf52, ACTR5, RP11-343C2.11, MYF6, SEPTIN3, PRIMPOL, AMPH, GEM, ACOXL, SPIN2A, TRAV8-2, BEGAIN, COX7A2,
ZNF143, CTNNAL1, LRRC56, SLC4A3, AC002985.3, CECR2, ASB9, FCN3, FXR2, FAM13C, SPAG4, SFTPA1, FXYD6-FXYD2, TREM2, DDX24, IL20RA, HMGN5, AUP1, HPGDS, GRIP1, GET3, ANKZF1, MISO1, CORO2B, RP3-369A17.6,
THYN1, SYT5, ACTN2, PNPLA4, OPTN, GRIK5, PARP6, TRIM9, RP11-762I7.5, PSD, CABYR, INTS10, SPATA18, ZFYVE21, PRDX5, SPA17, EBF4, RALBP1, WDR19, CCDC154, FUBP1, SDCBP, MPP2, MYBPC2, SGSM3,
KLHL13, RAP1A, ILKAP, ARHGAP44, PTHLH, TOR1AIP1, CARMIL3, PLCG1, PRKN, NUP88, DRC10, ZFP91-CNTF, RNF112, LOC102724594, HCN2, EIF2B3, ENOX1, ILDR1, STX4, ATRIP, EIF2D, SPAG7, PSME1, NOP10, GAL3ST1,
MYOZ1, RNF167, SLC25A12, ANXA11, NMNAT3, DOC2A, NTHL1, GFI1B, NPM2, VIP, MRPL47, TJAP1, SERPINF1, RXFP1, UQCR10, ING4, DYRK4, CTD-2192J16.17, DALRD3, CIDEA, PACSIN3, ZNF530, GSTP1, NRAP, LIX1L,
TCEAL9, RP1-130H16.18, KDM1B, SNAPC3, BIVM-ERCC5, MACO1, ATOX1, HDDC2, GOLGA5, TTYH1, TFAP2E, ZFP30, NMB, FGF7, SMIM5, FRRS1, KIF7, MON1A, COL28A1, SPSB4, RRBP1, PPIB, PALM2AKAP2, PTS, TFPT,
CACNA1S, MAPRE3, ZCWPW1, LDB1, SUGP1, ZNF653, TMEM87A, TOM1L1, FBXO8, POLR3D, CLASRP, NCAPH2, NFX1, ZFP69, CTHRC1, GRIN2C, PIWIL4, RP11-1012A1.4, MILR1, SH3GL1P3, B4GALNT4, BST2, MIOS, KRABD3, TRAPPC13,
IFT54, NOS2, NAP1L1, CAPRIN2, KLHDC1, CLU, HAUS8, ARMC9, FAM149A, CCDC47, ZNF202, ZNF576, SNRPD2, SUPT20H, TRAF3IP2, STRN3, MTA2, OVGP1, UPF2, RP11-793H13.10, AMN1, RGS11, PTCD3, KATNAL2, RBM34
